Organism: Xenopus tropicalis
Source: Gene Ontology annotations
Aspect: molecular function
Evidence codes: IBA biological aspect of ancestor; ISS sequence or structural similarity

Genes annotated directly (1):
- brd9 (bromodomain containing 9): enables, ISS; IBA

Genes annotated directly: enables, IBA (16):
mllt6 jade1 brd4 jade3 brpf3 brpf1 mdc1 mllt10 wdr5 brd3 brdt jade2 brd2 phf14 brd1 brd7

Further genes annotated to more specific terms (19):
phf19, LOC105945150, fmr1, pwp1, tp53bp1, cdyl, LOC101730243, mbtd1, msl3, zmynd11, ankfy1, lrwd1, dnajc2, mphosph8, suv39h2, LOC100490513, morc3, syngr2, zmynd8

GO term: histone reader activity
A chromatin adaptor activity that brings together a protein and a specific form of histone, either modified by a post-translational modification, or the unmodified form. Histone readers have roles in many processes, including in centromere function or in modulating the accessibility of cis-regulatory regions to the transcription machinery.
Identifier: GO:0140566
Synonyms: histone reader
Parent terms: is a chromatin-protein adaptor activity
Child terms with annotated genes: ubiquitin-modified histone reader activity (1); histone H3 reader activity (14); histone H4 reader activity (4)
